# hsa-miR-580-3p

Organism: Homo sapiens
Source: DIANA-TarBase v9

Targets supported by Chimeric fragments (1):
PTK7

Targets supported by PAR-CLIP (129):
KPNB1 CERS2 RETREG2 NFIA KHDRBS1 SDHB CDC34 GCLM PSRC1 TNRC6B NR6A1 MIER3 HIPK1 TADA1 ARPP19 IQSEC1 KLF10 SERP1 IFRD2 UBA2 TRRAP RSPRY1 ZNF264 NUP42 ZNF519
POGZ MYC CXADR MRPL15 SIGMAR1 TNRC6A ABHD13 ATXN1 ANO10 RPS15A SLC39A1 IARS1 SLC50A1 TPD52L2 USF3 CAMSAP2 MEMO1 EMC6 ORC4 SECISBP2L GSK3B ELL DYNLT3 SLC41A3 BMP2
ARID5B EMP3 PNN ZBTB33 NUBP1 SSB ATP1A1 GTF3C2 NRBP1 DAZAP2 SOX4 PPTC7 TEAD1 SERINC1 TBC1D2 HIC1 ALG11 DOCK5 PIK3C2B NOL7 FBXL18 BNIP2 PEG10 GUCD1 UCK2
ATP2A2 RBMS2 CHML FZD3 LUC7L2 LRIG2 HSPA8 ZNF678 IMPDH2 LPP COMMD1 DUSP14 OXA1L CDK12 UBE4A PRKCD TPX2 ZNF37A USP31 GPRC5A SEC22C SPATS2 DCLRE1A CDK2 TCF20
TNPO1 SFXN1 PRELID3A MAN1A2 PLAG1 SEC61A1 MANEAL PTEN RNMT NCDN HLX SOCS4 ZSCAN25 RPRD2 ABRAXAS2 TRAM1 CHEK2 PFKM COX15 CEP350 YY1 PHIP ESYT1 PLCL2 SEC23B
GTF3C4 LEMD3 S100A11 CSNK1A1
